abnormal Claudius cell morphology
Mus musculus, Mouse Genome Informatics, Mammalian Phenotype annotations of single-gene genotypes

any structural anomaly in the columnar cells located on the floor of the ductus cochlearis external to the spiral organ (also known as the organ of Corti)

Identifier: MP:0004430
Parent terms: is a abnormal scala media morphology

Genes whose perturbation gives this phenotype (4):
- Fbxo2 (F-box protein 2): Fbxo2<tm1Hlp>/Fbxo2<tm1Hlp> PMID:17494702
- Slc4a7 (solute carrier family 4, sodium bicarbonate cotransporter, member 7): Slc4a7<tm1Krtz>/Slc4a7<tm1Krtz> PMID:16181686
- Slc26a5 (solute carrier family 26, member 5): Slc26a5<tm1Jnz>/Slc26a5<tm1Jnz> PMID:15207913
- Spry2 (sprouty RTK signaling antagonist 2): Spry2<tm1.1Mrt>/Spry2<tm1.1Mrt> PMID:15809037
